Organism: Candida parapsilosis CDC317
Source: Gene Ontology annotations
Aspect: biological process
Further genes annotated only to more specific terms: 1513
Evidence codes: IEA electronic annotation

Genes annotated directly: acts upstream of or within, IEA (14):
- CPAR2_600960 (uncharacterized protein)
- CPAR2_400640 (uncharacterized protein)
- CPAR2_214140 (glutamine-dependent NAD(+) synthetase)
- GLT1 (glutamate synthase (NADH))
- CPAR2_303130 (carbon-nitrogen hydrolase family protein)
- CPA2 (carbamoyl-phosphate synthase (glutamine-hydrolyzing))
- CPAR2_212120 (amidase)
- GLN1 (glutamate--ammonia ligase)
- NIT3 (putative hydrolase)
- DCG1 (Dcg1p)
- CPAR2_401550 (M20 family metallopeptidase)
- CPAR2_200900 (carbon-nitrogen hydrolase family protein)
- NIT2 (putative hydrolase)
- URA2 (bifunctional carbamoylphosphate synthetase/aspartate transcarbamylase)

GO term: metabolic process
A cellular process consisting of the biochemical pathways by which a living organism transforms chemical substances. This includes including anabolism (biosynthetic process) and catabolism (catabolic process). Metabolic processes includes the transformation of small molecules, as well  macromolecular processes such as DNA repair and replication, protein synthesis and degradation.
Identifier: GO:0008152
Synonyms: metabolism
Parent terms: is a cellular process
Child terms with annotated genes: allantoin metabolic process (1); aldehyde metabolic process (7); generation of precursor metabolites and energy (45); translational initiation (17); modified amino acid metabolic process (11); sulfur compound metabolic process (33); phosphorus metabolic process (120); phosphate-containing compound metabolic process (116); xenobiotic metabolic process (1); catabolic process (145); biosynthetic process (823); amine metabolic process (5); phenol-containing compound metabolic process (4); secondary metabolic process (1); methylation (20); tetrapyrrole metabolic process (9); ketone metabolic process (4); indole-containing compound metabolic process (2); pigment metabolic process (3); hormone metabolic process (1); pteridine-containing compound metabolic process (7); flavin-containing compound metabolic process (1); macromolecule metabolic process (1045); primary metabolic process (1354); small molecule metabolic process (201); demethylation (1); purine-containing compound metabolic process (57); pyridine-containing compound metabolic process (21); pyrimidine-containing compound metabolic process (13); reactive oxygen species metabolic process (12); prenylation (2); carbohydrate derivative metabolic process (102)
